Organism: Gallus gallus
Source: Gene Ontology annotations
Aspect: molecular function
Evidence codes: IEA electronic annotation

Genes annotated directly (1):
- VDR (vitamin D (1,25- dihydroxyvitamin D3) receptor): enables, IEA

GO term: calcitriol binding
Binding to calcitriol. Calcitriol (1,25-dihydroxycholecalciferol) is the hormonally active form of vitamin D3.
Identifier: GO:1902098
Synonyms: 1,25-dihydroxycholecalciferol binding; 1,25-dihydroxyvitamin D3 binding; 1alpha,25(OH)2 vitamin D3 binding; 1alpha,25(OH)2D3 binding; 1alpha,25-dihydroxycholecalciferol binding; 1alpha,25-dihydroxyvitamin D3 binding
Parent terms: is a D3 vitamins binding
